NEK2 (NIMA related kinase 2)
Homo sapiens, KEA3, BioGRID 2021 library

Content: binding partners from BioGRID

Interacting proteins (114):
ACTBL2, ANAPC1, ANAPC15, ANAPC2, ANAPC4, ANAPC5, ANAPC7, ANKFY1, ANLN, ANXA2, APOD, BECN1, BFSP2, BUB1B, CALML5, CAPZA1, CAPZA2, CAT, CCDC85A, CDC16, CDC20, CDC23, CDC27, CDSN, CEP250,
CFAP97, CHEK1, CHGA, CLEC4C, CORO1A, CORO1C, CSN2, CTNNB1, DCTN1, DPP9, DSC1, DSG1, DTD1, EDRF1, EEF1A1, EEF2, EIF4A1, EIF4A2, ELAVL1, FANCA, FLG2, FUNDC2, FZR1, GAPDH, GIT1,
H4C1, HDIP1, HNRNPA2B1, HNRNPDL, HNRNPF, HNRNPH1, HNRNPK, HSP90AB1, HSPA1L, HSPA5, HSPA8, HSPA9, IFT140, IMMT, JUP, LRRC15, MAD2L1, MAPK1, MCC, MYC, MYH9, MYO5A, NDC80, NEK2, NMRK2,
NPM1, ODF2, PDE4DIP, PKP1, PPP1CA, PPP1CB, PPP1CC, PPP1R12A, PPP1R2, PRDX2, PRKN, PRMT1, PRSS3, PSMC2, PSMC3, PSMC4, PSMC6, PSMD2, PTPRD, RNF41, RPLP0, RUVBL2, S100A7, SEMG1, SEMG2,
SETD1A, SF3B3, SMURF1, SPTBN4, TANK, TCF25, THRAP3, TMOD3, TPM3, TRIM21, TRIM27, USP7, VCP, VIM
